translation reinitiation
Arabidopsis thaliana, Gene Ontology annotations

A gene-specific translational control mechanism where the small ribosomal subunit remains attached to the mRNA following termination of translation, then resumes scanning on the same mRNA molecule and initiates again at a downstream start site. Reinitiation depends on de novo recruitment of the ternary complex that is required to recognize the next AUG codon.

Identifier: GO:0002188
Parent terms: is a cytoplasmic translational initiation
Aspect: biological process
Evidence codes: IBA biological aspect of ancestor; IGI genetic interaction

Genes annotated directly (2):
- EIF3A (eukaryotic translation initiation factor 3A): involved in, IBA
- FHIT (FRAGILE HISTIDINE TRIAD): involved in, IGI with CTR1 PMID:38563472
